Organism: Mus musculus
Source: MSigDB 2026.2.Mm, GO biological process

Members (8):
Stat3, Jak2, Ctf1, Lif, Lifr, Hesx1, Jak1, Il6st

Gene list: GOBP_LEUKEMIA_INHIBITORY_FACTOR_SIGNALING_PATHWAY
leukemia inhibitory factor signaling pathway
Exact source: GO:0048861
